Organism: Gallus gallus
Source: Gene Ontology annotations
Aspect: molecular function
Evidence codes: IEA electronic annotation

Genes annotated directly (1):
- PTEN (phosphatase and tensin homolog): enables, IEA

GO term: phosphatidylinositol-3,4-bisphosphate 3-phosphatase activity
Catalysis of the reaction: 1-phosphatidyl-1D-myo-inositol 3,4-bisphosphate + H2O = 1-phosphatidyl-1D-myo-inositol 4-phosphate + phosphate.
Identifier: GO:0051800
Parent terms: is a phosphatidylinositol-3,4-bisphosphate phosphatase activity
